GO term: pyrimidine-nucleoside phosphorylase activity
Species: Macaca mulatta
Database: Gene Ontology annotations
Description: Catalysis of the reaction: pyrimidine nucleoside + phosphate = pyrimidine + alpha-D-ribose 1-phosphate.
Identifier: GO:0016154
Parent terms: is a pentosyltransferase activity
Child terms with annotated genes: uridine phosphorylase activity (2); thymidine phosphorylase activity (3); deoxyuridine phosphorylase activity (2)
Aspect: molecular function
Evidence codes: IEA electronic annotation

Genes annotated directly (1):
- UPP2 (uridine phosphorylase 2): enables, IEA

Further genes annotated to more specific terms (2):
- UPP1 (uridine phosphorylase 1)
- LOC716161
